Organism: Homo sapiens
Source: Enrichr library Rare Diseases GeneRIF ARCHS4 Predictions
Set type: genes associated with a disease
Resource: https://www.ncbi.nlm.nih.gov/gene/about-generif

Genes (200):
ABCC1, ACTN1, ACTN4, ADAM15, ADAM9, ADGRF4, AGRN, AHNAK2, AJUBA, ALS2CL, AMIGO2, ANKRD52, ANXA8, ANXA8L1, AREG, ARSI, ARTN, BCAR3, BCL9L, BMP1, BNC1, C1orf116, C22orf23, CALML3, CAPN1,
CAPN2, CAST, CAVIN1, CD109, CD151, CDC42BPB, CDH3, CEP170B, CHPF2, CKAP4, CLCA2, CLDN1, CLTB, CNOT12, COL16A1, COL17A1, COL7A1, CPA4, DCBLD1, DSC2, DSC3, DSG3, DSP, DUSP7, EHD2,
EIF4G1, EPHA2, ERF, EXT1, EXT2, F3, FAT2, FBLIM1, FERMT1, FGFBP1, FLII, FLNA, FLNB, FN1, FSTL3, FZD6, GALNT2, GANAB, GIPC1, GJB2, GJB3, GJB4, GJB5, GPC1, GPR87,
HAS3, HDLBP, HR, HTRA1, IFFO2, IGFL3, IL20RB, INF2, IRF6, IRS1, IRX4, ITGA2, ITGA3, ITGA6, ITGB1, ITGB4, ITGB5, ITGB6, ITPKC, ITPR3, JAG2, JUP, KCTD11, KIRREL1, KLK5,
KRT14, KRT16, KRT17, KRT5, KRT6A, KRT6B, KRT75, LAD1, LAMA3, LAMB3, LAMC1, LAMC2, LAMP1, LIMA1, LMNA, LRP10, LRRC59, MAP3K6, MICALL1, MINK1, MMP10, MMP14, MOGS, MRC2, MST1R,
MYH9, MYO1B, MYO1C, MYO1E, MYOF, NDST1, NECTIN1, NFE2L1, NIBAN2, NRG1, NT5E, OSMR, PERP, PHRF1, PIEZO1, PKM, PKP1, PKP3, PLCB3, PLCH2, PLEC, PLXNA1, PLXNB2, PNLIPRP3, PPARD,
PRNP, PTGFRN, PTHLH, PTK7, PTPRK, PVR, PXN, RAB11FIP5, RARG, RPS6KA4, RRBP1, S100A14, S100A16, SACK1G, SACK1H, SDC1, SDF4, SEC61A1, SEMA3C, SEMA3F, SEMA4B, SERINC2, SERPINB5, SFN, SH2D5,
SH3PXD2A, SHC1, SLC12A4, SLC16A3, SLC39A7, SLC7A1, SLC7A5, SLC9A1, SMTN, SNX33, TACSTD2, TBC1D2, TENM2, TINAGL1, TMBIM1, TMEM63B, TNFRSF12A, TNS4, TP63, TPM4, TRIM29, TUBB6, UPF1, WDR1, ZDHHC5

Set: Junctional epidermolysis bullosa
